Organism: Gallus gallus
Source: Gene Ontology annotations
Aspect: biological process
Evidence codes: IBA biological aspect of ancestor

Genes annotated directly (1):
- S100A14 (S100 calcium binding protein A14): involved in, IBA

Further genes annotated to more specific terms (9):
C1QBP, NCKAP1L, MCU, RIPOR2, DNM1L, RAC1, DAPK2, CD74, MOSPD2

GO term: positive regulation of granulocyte chemotaxis
Any process that increases the rate, frequency or extent of granulocyte chemotaxis. Granulocyte chemotaxis is the movement of a granulocyte in response to an external stimulus.
Identifier: GO:0071624
Parent terms: is a positive regulation of leukocyte chemotaxis; is a regulation of granulocyte chemotaxis
Regulates: positively regulates granulocyte chemotaxis
Child terms with annotated genes: positive regulation of neutrophil chemotaxis (9); positive regulation of eosinophil chemotaxis (1)
